# mitotic recombination-dependent replication fork processing

Organism: Homo sapiens
Source: miEAA, miRPathDB GO Biological process mature

microRNAs (1):
- hsa-miR-215-5p
